Organism: Homo sapiens
Source: Enrichr library PFOCR Pathways 2023
Set type: genes read from a pathway figure of a published paper
Resource: https://pfocr.wikipathways.org/

Genes (10):
E2F4, PCNA, CCNA2, YWHAB, SMAD4, WEE1, CDC45, ATM, PRKDC, CCNH

Gene set: PMC5711377 SF3 1
Study: PMC5711377
